rpgr
Homo sapiens, Harmonizome dataset GeneRIF Biological Term Annotations

retinitis pigmentosa GTPase regulator. This gene encodes a protein with a series of six RCC1-like domains (RLDs), characteristic of the highly conserved guanine nucleotide exchange factors. The encoded protein is found in the Golgi body and interacts with RPGRIP1. This protein localizes to the outer segment of rod photoreceptors and is essential for their viability. Mutations in this gene have been associated with X-linked retinitis pigmentosa (XLRP). Multiple alternatively spliced transcript variants that encode different isoforms of this gene have been reported, but the full-length natures of only some have been determined. [provided by RefSeq, Dec 2008] (NCBI Entrez Gene Database, 6103)

Set type: biological term
Association: gene-biological term associations from literature-supported statements describing functions of genes
Measurement: association by literature curation

Genes (11):
- RPGRIP1 (RPGR interacting protein 1)
- PRPF31 (pre-mRNA processing factor 31)
- IQCB1 (IQ motif containing B1)
- OTC (ornithine transcarbamylase)
- USH2A (usherin)
- RCC1 (regulator of chromosome condensation 1)
- PDE6D (phosphodiesterase 6D)
- RAB8A (RAB8A, member RAS oncogene family)
- RP2 (RP2 activator of ARL3 GTPase)
- RPGR (retinitis pigmentosa GTPase regulator)
- RPGRIP1L (RPGRIP1 like)
